Organism: Homo sapiens
Source: Enrichr library GO Biological Process 2026
Set type: genes annotated to a Gene Ontology biological process
Resource: http://www.geneontology.org/

Genes (11):
- BMP4 (bone morphogenetic protein 4)
- BMP7 (bone morphogenetic protein 7)
- FGF1 (fibroblast growth factor 1)
- FGF10 (fibroblast growth factor 10)
- FGF8 (fibroblast growth factor 8)
- GATA3 (GATA binding protein 3)
- OSR1 (odd-skipped related transcription factor 1)
- OSR2 (odd-skipped related transciption factor 2)
- PAX2 (paired box 2)
- PAX8 (paired box 8)
- ZBTB16 (zinc finger and BTB domain containing 16)

Gene set: Mesonephros Development (GO:0001823)
